Organism: Bos taurus
Source: Gene Ontology annotations
Aspect: biological process
Evidence codes: IBA biological aspect of ancestor; ISS sequence or structural similarity

Genes annotated directly (2):
- TMEM165 (transmembrane protein 165): involved in, IBA
- ATP2C1 (ATPase secretory pathway Ca2+ transporting 1): involved in, ISS

GO term: Golgi calcium ion homeostasis
Any process involved in the maintenance of an internal steady state of calcium ions within the Golgi apparatus of a cell or between the Golgi and its surroundings.
Identifier: GO:0032468
Synonyms: calcium ion homeostasis in Golgi; Golgi calcium ion concentration regulation; regulation of calcium ion concentration in Golgi; regulation of Golgi calcium ion concentration
Parent terms: is a intracellular calcium ion homeostasis
